Endothelial cell, Peripheral blood, Gastric Cancer
Homo sapiens, CellMarker 2.0

Cell Ontology: CL:0000115
Papers: Roles of circulating endothelial progenitor cells and endothelial cells in gastric carcinoma. Oncology letters 2018 (PMID 29391882)
Tissue: Peripheral blood
Condition: Gastric Cancer

Marker genes (4):
- CD34 (CD34 molecule): experiment (PMID 29391882)
- PECAM1 (platelet and endothelial cell adhesion molecule 1): reported as CD31; experiment (PMID 29391882)
- PROM1 (prominin 1): reported as CD133; experiment (PMID 29391882)
- PTPRC (protein tyrosine phosphatase receptor type C): reported as CD45; experiment (PMID 29391882)
